GO term: aromatic-L-amino-acid decarboxylase activity
Species: Caenorhabditis elegans
Database: Gene Ontology annotations
Description: Catalysis of the reaction: L-amino acid + H+ = R-H + CO2.
Identifier: GO:0004058
Parent terms: is a carboxy-lyase activity
Child terms with annotated genes: 5-hydroxy-L-tryptophan decarboxylase activity (1); L-dopa decarboxylase activity (2)
Aspect: molecular function
Evidence codes: IBA biological aspect of ancestor; IEA electronic annotation

Genes annotated directly (3):
- bas-1 (Aromatic-L-amino-acid decarboxylase): enables, IEA; IBA
- basl-1 (Aromatic-L-amino-acid decarboxylase): enables, IEA; IBA
- hdl-1 (putative aromatic-L-amino-acid decarboxylase): enables, IEA
